Disease: amyotrophic lateral sclerosis type 1
Species: Mus musculus
Database: Alliance of Genome Resources disease annotations
Description: An amyotrophic lateral sclerosis that has material basis in mutation in the SOD1 gene on chromosome 21. The most common type of familial ALS.
Identifier: DOID:0060193
Synonyms: ALS1; amyotrophic lateral sclerosis 1; FALS
Parent terms: is a autosomal dominant disease; is a autosomal recessive disease; is a amyotrophic lateral sclerosis
Evidence codes: IEA electronic annotation; TAS traceable author statement

Associated genes (8):
- Vps54 (VPS54 GARP complex subunit): implicated, TAS (Vps54<wr>) PMID:23539154; TAS (Vps54<wr>) PMID:20643756
- Dctn1 (dynactin 1): implicated via orthology, IEA based on DCTN1 (Hsa)
- Sncg (synuclein, gamma): implicated, TAS (Tg(Thy1-Sncg)HvP36Putt) PMID:22750530
- Nefh (neurofilament, heavy polypeptide): implicated via orthology, IEA based on NEFH (Hsa)
- Vegfa (vascular endothelial growth factor A): implicated, TAS (Vegfa<tm2Pec>) PMID:11381259
- Sod2 (superoxide dismutase 2, mitochondrial): implicated, TAS (Sod2<tm1Cje>) PMID:9462746
- Sod1 (superoxide dismutase 1, soluble): implicated, TAS (Sod1<m1H>) PMID:25468678; TAS (Tg(Sod1*G86R)M1Jwg) PMID:10578106; TAS (Tg(Sod1*G86R)M1Jwg) PMID:15263088; 1 more | implicated via orthology, IEA based on SOD1 (Hsa), Sod1 (Dme)
- Prph (peripherin): implicated via orthology, IEA based on PRPH (Hsa)
